Relations of Homo sapiens FOLR2 in curated interaction databases, through Pathway Commons

FOLR2 interacts with FOLR3 (BioGRID) [PMID 33961781]; LYNX1 (IntAct) [PMID 27460145].